citrulline metabolic process (GO:0000052)
Mus musculus, miEAA, GO Annotations indirect mature

microRNAs (33):
mmu-miR-466b-3p, mmu-miR-7b-5p, mmu-miR-466a-3p, mmu-miR-466e-5p, mmu-miR-466c-3p, mmu-miR-466k, mmu-miR-466l-5p, mmu-miR-1943-5p, mmu-miR-466n-5p, mmu-miR-466d-3p, mmu-miR-466o-3p, mmu-miR-1198-5p, mmu-miR-467g, mmu-miR-470-5p, mmu-miR-466m-3p, mmu-miR-1b-5p, mmu-miR-184-3p, mmu-miR-466a-5p, mmu-miR-5125, mmu-miR-127-5p, mmu-miR-22-3p, mmu-miR-511-3p, mmu-miR-466i-5p, mmu-miR-883a-5p, mmu-miR-466p-5p,
mmu-miR-466d-5p, mmu-miR-411-3p, mmu-miR-1187, mmu-miR-466e-3p, mmu-miR-190a-5p, mmu-miR-466p-3p, mmu-miR-758-3p, mmu-miR-297b-3p
